Organism: Homo sapiens
Source: Enrichr library DGIdb Drug Targets 2024
Set type: protein targets of a drug or compound
Resource: https://dgidb.org/

Genes (14):
- GMNN (geminin DNA replication inhibitor)
- MPO (myeloperoxidase)
- CYP2C9 (cytochrome P450 family 2 subfamily C member 9)
- MAPK1 (mitogen-activated protein kinase 1)
- TSHR (thyroid stimulating hormone receptor)
- TAC1 (tachykinin precursor 1)
- CYP2D6 (cytochrome P450 family 2 subfamily D member 6 (gene/pseudogene))
- AR (androgen receptor)
- HRH1 (histamine receptor H1)
- CYP2C19 (cytochrome P450 family 2 subfamily C member 19)
- NPSR1 (neuropeptide S receptor 1)
- SLC6A15 (solute carrier family 6 member 15)
- CCL17 (C-C motif chemokine ligand 17)
- KCNA5 (potassium voltage-gated channel subfamily A member 5)

Gene list: LORATADINE
